Organism: Caenorhabditis elegans
Source: WormEnrichr library GO Biological Process GeneRIF
Set type: genes linked to the term through PubMed papers that mention both

Genes (31):
pot-1, myrf-1, myrf-2, mes-4, fli-1, mei-1, pha-4, lem-2, lmn-1, mei-2, spd-3, snpc-4, ego-1, klp-19, let-60, syp-3, spr-5, zyg-1, set-17, syp-1, syp-2, him-8, morc-1, sun-1, syp-4,
knl-1, rack-1, dhc-3, lpin-1, htp-1, emr-1

Gene list: nucleus organization (GO:0006997)
